PMC8101183-12864 2021 7608 MOESM1 ESM.xlsx-ON VS OFF DOWN-Table S4b Down Regulated Genes In Induced ON HBEC CDC6 Tet-ON Cells
Homo sapiens, Enrichr library Rummagene signatures

Study: PMC8101183
Set type: gene sets mined from supplementary tables of open-access papers
Resource: https://rummagene.com/

Labelled down (1873):
AADAC, AADAT, AAGAB, AARS1, AASDH, AATF, ABCC3, ABCC4, ABCE1, ABCG1, ABTB2, ACAT2, ACBD7, ACD, ACER3, ACOT9, ACP1, ACSL3, ACSS2, ACTL6A, ACTN1, ACTR3, ACTR3B, ACY1, ADAM23,
ADAM8, ADCY3, ADM2, ADSL, ADTRP, AGPAT5, AGR2, AIDA, AIFM2, AIMP2, AK6, AKAP12, AKIP1, AKIRIN2, ALG5, ALKBH1, ALKBH2, ALKBH3, ALKBH8, ALMS1, ALOX5AP, ALOXE3, ALPK2, AMIGO2, AMN1,
ANAPC10, ANAPC7, ANGEL1, ANGPTL4, ANK2, ANKRD27, ANLN, ANP32B, ANTXR2, ANXA3, ANXA6, AOX1, AP1AR, AP3M2, APBA2, APBB2, APEH, APEX2, APIP, APLP2, APRT, AREG, ARFGEF3, ARFRP1, ARG2,
ARHGAP11A, ARHGAP19, ARHGAP25, ARHGAP26, ARHGAP31, ARHGAP40, ARHGEF2, ARIH2, ARL13B, ARL2, ARL2BP, ARMC10, ARMC6, ARMCX5, ARPC1B, ARPC2, ARRDC3, ARRDC4, ARSJ, ARTN, ASAP2, ASB1, ASF1B, ASH2L, ASL,
ASNS, ASPM, ATF3, ATF4, ATG101, ATG3, ATIC, ATP13A2, ATP2B1, AUNIP, AURKA, AURKB, AVEN, AXIN1, AXL, B3GALNT1, B3GNT3, B4GALT7, B9D1, BACH2, BAG2, BAK1, BASP1, BBIP1, BCAR3,
BCAT1, BCL10, BCL2L1, BCL3, BCL7C, BCS1L, BEGAIN, BEST1, BET1, BHLHE40, BICD1, BIRC5, BIRC8, BLM, BLTP3A, BMAL2, BMP6, BNIP1, BOC, BOD1, BOD1L2, BOLA3, BORA, BORCS8, BRCA1,
BRCA2, BRI3, BRIP1, BTBD19, BTN2A1, BTN2A2, BTN2A3P, BUB1, BUB1B, BUD23, BUD31, BZW1, BZW2, C1QBP, CA12, CACNB1, CAD, CALU, CAMP, CAMSAP2, CANX, CAPN2, CAPN8, CAPRIN2, CARD11,
CARS1, CASK, CASP4, CASP5, CAST, CAVIN3, CBARP, CBLC, CBS, CBX2, CBX4, CBY1, CCBE1, CCDC112, CCDC122, CCDC167, CCDC18, CCDC34, CCDC59, CCDC68, CCDC71, CCDC71L, CCDC85B, CCDC86, CCDC88A,
CCDC9, CCNA2, CCNB1, CCNB2, CCNF, CCNH, CCNJ, CCSAP, CCT5, CD274, CD276, CD320, CD68, CDC14A, CDC20, CDC25A, CDC25B, CDC25C, CDC34, CDC42BPA, CDC42EP1, CDC42EP2, CDC45, CDCA2, CDCA3,
CDCA5, CDCA7L, CDCA8, CDCP1, CDH13, CDH4, CDK1, CDK2AP2, CDK4, CDK7, CDKN2A, CDKN3, CDYL, CEBPD, CEBPG, CENPA, CENPE, CENPF, CENPH, CENPI, CENPK, CENPL, CENPM, CENPN, CENPO,
CENPU, CENPW, CEP112, CEP120, CEP128, CEP55, CEP57L1, CEP83, CFAP20, CFAP20DC, CFAP97, CFDP1, CHAC1, CHAC2, CHAF1B, CHCHD10, CHCHD2, CHCHD2P9, CHCHD3, CHCHD4, CHCHD5, CHCHD6, CHD1L, CHEK1, CHGB,
CHIC2, CHMP3, CHRNA5, CHST10, CHST11, CHST15, CHST7, CHSY3, CHTF18, CHTOP, CIB1, CIP2A, CISD2, CISD3, CIT, CITED4, CKAP2L, CKAP4, CKLF, CKS1B, CKS2, CLBA1, CLCN5, CLDN7, CLGN,
CLIC1, CLIP2, CLMP, CMC2, CMC4, CMSS1, CMTM7, CNIH4, CNTRL, COA8, COG5, COL4A2, COL8A1, COLGALT1, COMMD10, COMMD7, COMMD8, COPE, COPG1, COPRS, COQ2, COQ3, CORO1A, CORO2A, COTL1,
COX19, CPAP, CPM, CREB5, CREM, CSF3, CSGALNACT2, CSMD3, CSNK2A1, CSNK2A3, CSRNP2, CSRP1, CST6, CTAGE1, CTAGE15, CTAGE4, CTAGE6, CTAGE8, CTAGE9, CTCF, CTH, CTNNAL1, CTPS1, CTU2, CWC27,
CXCL1, CXCL2, CXCL3, CYP1B1, CYP27B1, CYP2J2, CYP2S1, CYP4F11, CYP4F12, CYP4F2, CYP51A1, CYRIB, CYSTM1, DAB2, DAD1, DAPP1, DARS2, DAZAP1, DBF4, DBNL, DCAF13, DCAF4, DCAF4L1, DCAF4L2, DCPS,
DCTD, DCTPP1, DCUN1D5, DDAH1, DDIAS, DDIT3, DDIT4, DDX10, DDX21, DEPDC1, DEPDC1B, DESI2, DGUOK, DHRS11, DHRS2, DHRS3, DHX34, DIAPH3, DIS3L, DKC1, DLC1, DLGAP5, DMGDH, DMKN, DMRTA2,
DNAH14, DNAH5, DNAJB11, DNAJB9, DNAJC1, DNAJC10, DNAJC15, DNAJC17, DNAJC2, DNAJC21, DNAJC6, DNAJC9, DNPH1, DOCK5, DOK7, DPF1, DPM1, DPP9, DRAP1, DSCC1, DTD1, DTL, DTYMK, DUS4L, DUSP12,
DUSP4, DUSP5, DUSP6, DUSP7, DYNLL1, DYNLT2B, DYRK4, DYSF, DZIP1, E2F5, E2F7, EBNA1BP2, ECE2, ECM2, ECT2, EDARADD, EDEM2, EDNRA, EEF1E1, EEF2KMT, EFHD2, EGR1, EGR3, EHD4, EIF1,
EIF1B, EIF2B2, EIF2S2, EIF3D, EIF3J, EIF4E3, EIF4EBP1, EIF5A, EIF5A2, EIF5AL1, EIPR1, ELFN2, ELK3, ELOVL6, EMC8, EMC9, EME1, EMG1, EML1, ENC1, ENG, ENKD1, ENOPH1, ENOX2, ENTPD3,
ENTR1, EOMES, EPB41L2, EPCAM, EPGN, EPHA2, EPOP, EPRS1, EPS8, ERCC6L, EREG, ERFE, ERICH2, ERN1, ERRFI1, ESCO2, ESPL1, ESYT1, ETV1, ETV4, ETV5, EXO1, EXOSC5, EXOSC8, F3,
FAAP100, FAH, FAM107B, FAM110C, FAM120A, FAM167A, FAM168B, FAM169A, FAM174C, FAM204A, FAM216A, FAM219A, FAM241A, FAM24A, FAM24B, FAM86B1, FAM86B2, FAM89A, FANCA, FANCD2, FANCI, FAP, FARP1, FARSA, FARSB,
FBXO16, FBXO45, FBXO5, FBXO6, FCHO1, FCMR, FER, FERMT2, FEZ2, FGF2, FGF5, FHDC1, FHL1, FIBP, FKBP11, FKBP2, FKBP3, FLAD1, FLI1, FLII, FLNB, FN1, FOSL1, FOXA2, FOXC1,
FOXD1, FOXF2, FOXJ2, FOXL1, FOXM1, FOXP4, FRAS1, FSCN1, FSD1, FSIP1, FSTL1, FTSJ1, FUT1, FXN, FXYD5, FYN, FZD7, G0S2, G6PC3, GAB2, GAB4, GABPB1, GADD45GIP1, GALE, GALNT18,
GAPDH, GAR1, GART, GAS2L3, GCC1, GCDH, GCLC, GCLM, GCOM1, GDAP2, GDF15, GDPD1, GEM, GFER, GFOD1, GFPT1, GFUS, GGCT, GGH, GIN1, GINS2, GINS4, GJA1, GJA3, GJB2,
GLRX, GLRX2, GLRX3, GLS, GLT8D2, GLUD1, GLUD2, GLYCTK, GMDS, GMEB2, GMIP, GMPPA, GMPPB, GNA15, GNB1, GNG11, GNG5, GNG5B, GNL3, GNPNAT1, GOLGA5, GOLM1, GOLT1B, GORASP2, GOT1,
GPAA1, GPATCH4, GPCPD1, GPR153, GPR63, GPT2, GPX1, GPX3, GRB10, GREB1L, GRPEL1, GRPEL2, GSAP, GSDMA, GSKIP, GSS, GSTO1, GTF2A2, GTF2E2, GTF2H3, GTF3A, GTPBP2, GTPBP4, GTSE1, GUF1,
H1-0, H1-10, H2AC4, H2AC8, H2AX, H3-3A, H3-5, HAPSTR1, HASPIN, HAUS7, HAUS8, HAX1, HBEGF, HBS1L, HCLS1, HDDC2, HDDC3, HDGF, HDGFL3, HEBP2, HEPHL1, HERPUD1, HES6, HEY1, HJURP,
HK2, HM13, HMBS, HMGA1, HMGA2, HMGB2, HMGN1, HMMR, HNRNPA1, HNRNPA1L2, HNRNPA1L3, HNRNPAB, HNRNPH3, HNRNPL, HNRNPR, HOMER2, HOMER3, HOXB9, HOXC8, HPCAL1, HS3ST1, HSD17B12, HSD17B2, HSP90B1, HSP90B2P,
HSPA13, HSPA5, HSPA9, HSPBP1, HTR7, HYOU1, IARS1, IBTK, ID1, IER2, IER3, IFFO1, IFRD1, IFRD2, IFT46, IFT57, IGF2R, IGFBP3, IL11, IL13RA2, IL15RA, IL17D, IL18R1, IL1A, IL1B,
IL1RAP, IL31RA, IL33, IL33R, IL4R, IMP4, IMPDH2, ING2, ING3, INHBA, INHBE, INO80, INO80C, INO80E, INPP4B, INSC, INSYN2B, INTS12, INTS13, INTS15, IPO11, IPO4, IQCK, IQGAP3, IRAK1,
IRAK1BP1, IRAK2, IRF2BP2, IRF7, ITFG2, ITGA1, ITGA2, ITGA3, ITGA5, ITGB4, ITGB5, ITPA, ITPR1, ITPRIP, ITSN1, JADE2, JAG1, JDP2, JHY, JOSD1, JPH1, JPT1, JUN, JUNB, KANSL2,
KARS1, KATNB1, KATNBL1, KCNC4, KCNG1, KCNMA1, KCNN4, KCNQ5, KCTD15, KDELR2, KDELR3, KDM1B, KHDRBS3, KIAA0040, KIAA1549, KIAA1549L, KIF11, KIF14, KIF15, KIF18A, KIF18B, KIF20A, KIF21B, KIF22, KIF23,
KIF26B, KIF2C, KIF4A, KIF4B, KIFC1, KIFC3, KNL1, KNSTRN, KPNA2, KRT10, KRT18, KRT23, KRT7, L1CAM, LAD1, LAMA1, LAMA3, LAMB3, LAMC2, LAMP3, LARP1B, LARP6, LCA5, LENG1, LETM2,
LIF, LIFR, LIG3, LIMA1, LIMCH1, LIPE, LIPG, LMAN1, LMCD1, LMNB1, LMNB2, LMO4, LONP1, LONRF1, LOXL2, LPAR1, LPAR2, LPAR3, LPIN2, LPXN, LRATD2, LRP8, LRRC49, LRRC59, LRRC8B,
LRRC8C, LRRFIP1, LSM10, LSM14B, LSM4, LSM6, LURAP1L, LXN, LYAR, LYN, LYRM1, MACIR, MAD2L1, MAD2L2, MAFF, MAK16, MAL2, MAMSTR, MANF, MAP1B, MAP1LC3B, MAP1LC3B2, MAP1S, MAP3K20, MAP3K9,
MAP7D3, MAPK13, MARCHF10, MARCHF3, MARK3, MATN3, MBD1, MBP, MCFD2, MCM10, MCMBP, MCUB, MCUR1, MDFI, MDFIC, ME1, ME2, MEA1, MEAK7, MECR, MED10, MED24, MED27, MED8, MELK,
METRNL, METTL1, METTL22, METTL27, METTL4, METTL6, MIA2, MICAL1, MICAL2, MID1IP1, MIIP, MIS18A, MIX23, MKI67, MKKS, MLKL, MMAB, MMP1, MMP10, MMP9, MND1, MOCOS, MOK, MORC4, MORF4L2,
MORN4, MPC1, MPHOSPH6, MPND, MREG, MRM1, MRPL11, MRPL12, MRPL17, MRPL19, MRPL2, MRPL22, MRPL3, MRPL37, MRPL42, MRPL46, MRPL47, MRPL48, MRPL54, MRPL9, MRPS10, MRPS15, MRPS18A, MRPS18B, MRPS22,
MRPS23, MRPS9, MRTO4, MSC, MSRA, MSX2, MT1X, MT2A, MTAP, MTFP1, MTFR1, MTFR2, MTG1, MTHFD1L, MTHFD2, MTIF2, MTLN, MTMR2, MTRR, MXD1, MXRA8, MYBBP1A, MYBL1, MYBL2, MYDGF,
MYNN, MYO10, MYO1C, MYO1D, MYO5B, MYZAP, NAA10, NAA11, NAA15, NAGS, NAIF1, NAMPT, NANS, NARS1, NARS2, NAV3, NAXE, NCAPD2, NCAPG, NCAPG2, NCAPH, NCK2, NCOA7, NDC80, NDRG1,
NDUFAF2, NDUFAF3, NDUFB7, NDUFB8, NDUFB9, NEDD1, NEIL3, NEK2, NEK3, NEK6, NELFE, NEMP1, NEMP2, NETO1, NETO2, NEURL1B, NFXL1, NGLY1, NHP2, NHSL1, NIBAN1, NIBAN2, NIFK, NIPAL1, NIPSNAP2,
NIT2, NKX2-8, NLE1, NLN, NLRP1, NME1, NME1-NME2, NME2, NME2P1, NNMT, NOAZFP, NOC2L, NOC4L, NOG, NOL7, NOLC1, NOP16, NOP2, NOP56, NOPCHAP1, NOSTRIN, NPC1, NPM3, NQO1, NR1D1,
NR2C2AP, NRBF2, NRBP1, NRG1, NRP1, NRP2, NSD2, NSMAF, NSMCE1, NSUN5, NSUN5P2, NT5C, NT5E, NTM, NTN4, NTSR1, NUCB2, NUCLEOLIN, NUDC, NUDCD2, NUDT15, NUDT22, NUDT3, NUF2, NUFIP1,
NUSAP1, NXPH4, NXT1, OCIAD2, ODC1, ODF2, OGFOD1, OGG1, OIP5, ORAI2, ORC6, OSBPL10, OSBPL6, OSGIN1, OSMR, OSTC, OXCT1, OXNAD1, P2RX4, P2RX5, P3H2, P4HA3, P4HB, PA2G4, PABPC1L,
PACC1, PADI3, PAICS, PAIP2, PAK1, PAK1IP1, PAPPA2, PAQR4, PAQR8, PARPBP, PARVA, PARVB, PAWR, PAXX, PBDC1, PBK, PC, PCBD2, PCDHAC2, PCED1B, PCK2, PCLAF, PCTP, PDCD1LG2, PDCD2L,
PDCD5, PDCD6, PDE2A, PDE9A, PDIA3, PDIA4, PDIA5, PDIA6, PDK1, PDLIM2, PDLIM3, PDRG1, PEA15, PEAR1, PEMT, PES1, PEX26, PEX5L, PFAS, PFDN1, PFDN2, PFN1, PFN2, PGF, PGM2L1,
PGM3, PHC2, PHF19, PHGDH, PHLDA1, PHLDA2, PIF1, PIGW, PIH1D1, PIK3CD, PIMREG, PIP4K2A, PITPNC1, PJA1, PKIA, PKMYT1, PKN1, PKP3, PLAT, PLAUR, PLEK2, PLEKHF1, PLEKHJ1, PLEKHN1, PLGRKT,
PLK1, PLK3, PLK4, PLLP, PLPP5, PLXNA2, PM20D2, PMAIP1, PMEPA1, PMM2, PNMA1, POC1A, POC5, POLD2, POLE4, POLQ, POLR1B, POLR2M, POLR3B, POLR3C, POLR3D, POLR3G, POPDC3, PORCN, PPCDC,
PPDPF, PPIB, PPIL1, PPP1R11, PPP1R14B, PPP1R15A, PPP1R35, PPP2R2A, PPP2R5A, PRC1, PRDM4, PRDM5, PRDM8, PRDX4, PREB, PRELID1, PRELID2, PRELID3A, PRICKLE1, PRKAA2, PRKAG2, PRMT1, PRMT3, PRMT5, PROCR,
PROSER1, PROSER2, PRPF38A, PRPS1, PRPS2, PRR11, PRR13, PRR3, PRR7, PRSS1, PRSS16, PRSS2, PRSS3, PRSS3P2, PRXL2C, PSAT1, PSENEN, PSMA7, PSMB6, PSMD14, PSMD2, PSMG1, PSPH, PSRC1, PTBP1,
PTER, PTGER4, PTGES, PTGES2, PTGS2, PTHLH, PTP4A1, PTP4A3, PTPRF, PTPRZ1, PTRH1, PTRH2, PTS, PTTG1, PTTG2, PTTG3P, PUM3, PUS1, PUS7, PVR, PXK, PXN, PYCR1, PYCR2, PYCR3,
PYROXD1, QPCTL, QSOX1, QTGAL, QTRT2, RAB17, RAB23, RAB27A, RAB28, RAB32, RAB38, RAB39B, RAB3B, RAB3IP, RAB5A, RAB6A, RAB6C, RAB6D, RABEPK, RAC2, RACGAP1, RAD23A, RAD51, RAD51AP1, RAI14,
RALB, RALY, RAN, RANBP1, RAP1B, RAP1BL, RAP1GDS1, RAPGEF3, RASA2, RBCK1, RBM10, RBM14, RBM14-RBM4, RCN1, RDH11, RECQL4, REX1BD, REXO4, RFC4, RFC5, RFT1, RFTN1, RGP1, RGS19, RGS3,
RHNO1, RHOBTB1, RHOBTB2, RHOF, RIOX2, RIPK2, RMI2, RNASEH1, RNASEH2A, RNASEH2B, RNF10, RNF103-CHMP3, RNF115, RNF125, RNF14, RNF181, RNF24, RNF25, RNF6, ROBO3, RPAP2, RPE, RPEL1, RPF1, RPF2,
RPGR, RPL22L1, RPN1, RPP40, RPS6KA2, RPUSD3, RRBP1, RRM2, RRP12, RRP8, RRP9, RRS1, RSL1D1, RSL24D1, RSU1, RTCA, RTTN, RUMY1, RUMY2, RUMY3, RUMY4, RUNX2, RUVBL2, RWDD2A, RWDD2B,
RXYLT1, S100A16, S100A9, S1PR3, SACK1D, SACK1G, SAE1, SAMD4A, SAPCD2, SAT1, SCCPDH, SCD, SCEL, SCFD1, SCG5, SCLT1, SCLY, SCML2, SCYL1, SDC3, SDCBP2, SDF2L1, SDHAF3, SDSL, SEC11C,
SEC13, SEC23B, SEC24D, SEC61A1, SEC61G, SEC63, SEH1L, SEL1L3, SELENOS, SEMA3A, SEMA4F, SEMA7A, SENP3, SEPTIN11, SERINC2, SERP1, SERPINB1, SERPINB2, SERPINB8, SERPINE1, SERPINE2, SERPINH1, SESN2, SFR1, SFXN4,
SGO1, SGO2, SGPL1, SGTB, SH2B2, SH2D2A, SH2D4A, SH2D5, SH3BGRL2, SH3BGRL3, SH3BP4, SH3D19, SH3KBP1, SH3RF1, SH3TC1, SHB, SHCBP1, SHMT2, SHROOM3, SIAH2, SIGMAR1, SIRAL1, SKA1, SKA3, SLC10A7,
SLC16A3, SLC16A4, SLC16A5, SLC19A1, SLC1A4, SLC20A1, SLC23A2, SLC25A13, SLC25A15, SLC25A25, SLC25A32, SLC25A39, SLC27A4, SLC29A1, SLC2A14, SLC2A3, SLC2A9, SLC30A1, SLC31A1, SLC35D4, SLC35E3, SLC35E4, SLC35F2, SLC35G1, SLC38A2,
SLC3A2, SLC43A1, SLC45A4, SLC48A1, SLC52A1, SLC52A2, SLC52A3, SLC5A10, SLC66A3, SLC6A15, SLC6A9, SLC7A1, SLC7A11, SLC7A2, SLC7A5, SLC7A6OS, SLC9A7, SLF2, SLFN5, SLIRP, SLIT3, SLITRK6, SLX9, SMAGP, SMARCB1,
SMIM15, SMIM20, SMOX, SMPD2, SMS, SMTN, SMUG1, SMYD2, SMYD5, SNAPC5, SNF8, SNRNP27, SNRPA, SNRPC, SNRPD1, SNTA1, SNX10, SNX11, SNX22, SNX24, SNX5, SOBP, SOCS3, SORD, SORL1,
SOWAHC, SPAG1, SPAG5, SPATA20, SPATA2L, SPATS2, SPC24, SPC25, SPDL1, SPECC1L, SPHK1, SPIRE1, SPRED1, SPRED2, SPRY2, SPRY4, SPRYD3, SPSB2, SPTB, SPX, SQOR, SRA1, SRGAP1, SRI, SRM,
SRP19, SRP68, SRP72, SRPK1, SRPRA, SRPRB, SRPX, SRPX2, SRSF12, SRXN1, SSH1, SSR3, SSRP1, SSX2IP, ST3GAL1, ST3GAL5, ST6GALNAC3, STAMBPL1, STAT1, STC2, STEAP1, STEAP1B, STIL, STK17B, STK24,
STK39, STK40, STMN1, STOML2, STPG1, STRAP, STT3A, SUN3, SUPT20H, SVEP1, SVIP, SWI5, SYBU, SYDE1, SYK, SYNE3, SYNGR3, SYNJ2, SYT1, TACC1, TACC3, TADA3, TAF4B, TAF9, TANC2,
TAOK3, TARS1, TATDN1, TAX1BP1, TBC1D1, TBC1D16, TBC1D19, TBC1D31, TBL1X, TBL1Y, TBX18, TCEA1, TCF12, TCF19, TCF7, TDRKH, TEAD4, TEDC1, TFB2M, TFPI2, TFPT, TGFA, TGIF1, THAP1, THAP12,
THAP3, THBS1, THOC5, THOC6, THSD4, TICRR, TIMCC, TIMM17A, TIMM17B, TIMM44, TIMM50, TIMM8A, TIMP1, TIMP4, TINAGL1, TINF2, TIPARP, TIPIN, TIPRL, TK1, TLNRD1, TLR6, TMC7, TMCC3, TMED2,
TMEM126A, TMEM141, TMEM14B, TMEM14C, TMEM14DP, TMEM14EP, TMEM154, TMEM156, TMEM177, TMEM214, TMEM218, TMEM223, TMEM231, TMEM234, TMEM268, TMEM35B, TMEM39A, TMEM39B, TMEM47, TMPO, TMSB4X, TNC, TNFRSF10A, TNFRSF10B, TNFRSF10C,
TNFRSF10D, TNFRSF11A, TNFRSF12A, TNFSF15, TNRC18, TOM1L1, TOMM34, TOMM40, TOP2A, TOR3A, TP53, TPBG, TPD52L1, TPD52L2, TPM3, TPMT, TPST1, TPX2, TRA2B, TRAF5, TRAIP, TRAM1, TRAP1, TREM2, TRIB1,
TRIB3, TRIM14, TRIM2, TRIM36, TRIM47, TRIOBP, TRIP13, TRMT11, TRMT2B, TRMT6, TROAP, TSEN15, TSEN2, TSKU, TSLP, TSPAN1, TSPAN13, TSPAN4, TSPAN5, TSR1, TST, TSTD1, TSTD2, TTC19, TTC27,
TTC4, TTK, TTL, TUBA1A, TUBA1B, TUBA1C, TUBB, TUBB3, TUBB4B, TUBE1, TUSC3, TWIST2, TXLNG, TXN, TXNDC11, TXNDC12, TXNDC17, TXNDC5, TXNIP, TXNL4A, TXNL4B, TXNRD1, U2AF1L4, UAP1, UBALD2,
UBAP1, UBASH3B, UBE2C, UBE2F, UBE2J1, UBE2M, UBE2S, UBIAD1, UCHL3, UCK2, UFSP2, UGDH, UGP2, UHRF1, UHRF2, ULBP1, ULBP2, ULBP3, UPP1, URI1, USP1, USP13, USP16, USP36, USP43,
USP54, UTP14A, UTP14C, UTP4, VBP1, VDR, VEGFA, VEGFC, VLDLR, VNN1, VPS37A, VPS37B, VRK2, WARS1, WASF3, WDFY2, WDR12, WDR17, WDR18, WDR25, WDR4, WDR41, WDR62, WDR74, WIPF1,
WIPI1, WNT3, WNT7B, XBP1, XDH, XIAP, XPO5, XPOT, XPR1, XTBD1, YAE1, YAF2, YARS1, YBX1, YDJC, YEATS4, YIF1A, YRDC, ZBED3, ZBTB2, ZC2HC1A, ZC3H15, ZC3H7B, ZCCHC9, ZCRB1,
ZDHHC16, ZDHHC2, ZFAND1, ZFAND2A, ZFAND2B, ZFAND3, ZFP36L1, ZFP64, ZFPL1, ZFR, ZFYVE9, ZNF124, ZNF136, ZNF146, ZNF184, ZNF202, ZNF22, ZNF275, ZNF319, ZNF385C, ZNF408, ZNF410, ZNF419, ZNF473, ZNF511,
ZNF593, ZNF598, ZNF664, ZNF670, ZNF696, ZNF697, ZNF704, ZNF768, ZNF770, ZNF773, ZNF777, ZNF787, ZNG1A, ZNG1B, ZNG1C, ZNG1E, ZNG1F, ZNHIT6, ZPR1, ZWILCH, ZWINT, ZXDA, ZXDB
